microRNA set: GO0030137 copi coated vesicle
Species: Homo sapiens
Database: miEAA, miRWalk GO mature

microRNAs (10):
hsa-miR-124-3p, hsa-miR-17-5p, hsa-miR-192-5p, hsa-miR-193b-3p, hsa-miR-215-5p, hsa-miR-30a-5p, hsa-miR-320a-3p, hsa-miR-324-5p, hsa-miR-615-3p, hsa-miR-7-5p
